Organism: Rattus norvegicus
Source: Alliance of Genome Resources disease annotations
Evidence codes: IEA electronic annotation

Associated genes (1):
- Fig4 (FIG4 phosphoinositide 5-phosphatase): implicated via orthology, IEA based on FIG4 (Hsa), FIG4 (Sce), Fig4 (Mmu)

Disease: Yunis-Varon syndrome
A syndrome characterized by skeletal defects, including cleidocranial dysplasia and digital anomalies, and severe neurologic involvement with neuronal loss. Enlarged cytoplasmic vacuoles are found in neurons, muscle, and cartilage. It is usually lethal in infancy and has material basis in homozygous or compound heterozygous mutation in the FIG4 gene on chromosome 6q21.
Identifier: DOID:0060589
Synonyms: cleidocranial dysplasia-micrognathia-absent thumbs syndrome; cleidocranial dysplasia with micrognathia, absent thumbs, and distal aphalangia; YVS
Parent terms: is a autosomal recessive disease; is a cleidocranial dysplasia; is a ectodermal dysplasia; is a syndrome; is a Micrognathism; is a Congenital Limb Deformities
